Gene set: GOMF_FUCOSE_BINDING
Species: Mus musculus
Database: MSigDB 2026.2.Mm, GO molecular function
Description: fucose binding
Exact source: GO:0042806

Members (7):
- Acr (acrosin prepropeptide)
- Asgr1 (asialoglycoprotein receptor 1)
- Asgr2 (asialoglycoprotein receptor 2)
- Clec10a (C-type lectin domain family 10, member A)
- Colec11 (collectin sub-family member 11)
- Fuom (fucose mutarotase)
- Selp (selectin, platelet)
